5-formyltetrahydrofolate cyclo-ligase activity
Caenorhabditis elegans, Gene Ontology annotations

Catalysis of the reaction: 5-formyltetrahydrofolate + ATP = 5,10-methenyltetrahydrofolate + ADP + H+ + phosphate.

Identifier: GO:0030272
Parent terms: is a cyclo-ligase activity
Aspect: molecular function
Evidence codes: IBA biological aspect of ancestor; IEA electronic annotation

Genes annotated directly (1):
- Y106G6E.4 (putative 5-formyltetrahydrofolate cyclo-ligase): enables, IEA; IBA
